microRNA set: APC/C:Cdh1 mediated degradation of Cdc20 and other APC/C:Cdh1 targeted proteins in late mitosis/early G1
Species: Homo sapiens
Database: miEAA, miRPathDB Reactome mature

microRNAs (10):
hsa-miR-488-3p hsa-miR-92a-3p hsa-miR-100-5p hsa-miR-6730-5p hsa-miR-16-5p hsa-miR-615-3p hsa-miR-186-5p hsa-miR-653-5p hsa-miR-331-3p hsa-miR-324-5p
